Organism: Drosophila melanogaster
Source: ChIP-Atlas target genes
Method: ChIP-seq peaks within 1 kb of the transcription start site, averaged over public experiments; at most 1,000 genes are listed

Genes ranked by mean peak score (714):
ORY oc L Mbs disco trh dpr16 unc-4 CG17698 TRAM sd yata ATPsyngamma Osi19 opa HmgD mid alpha-Man-IIb CG43711 z boi bi Akt Gbeta13F btd
vsg SH3PX1 grn en lilli NTPase lbk CG10731 salm Ptx1 Vsx2 CG12581 Mhcl ph-d Sox21b Dr Pits CG44001 CG44000 CG33995 CG31650 Vsx1 Trf2 tna AlkB
Mob2 CG7394 kay CG3744 CG31381 CG11089 ph-p caup JYalpha Rho1 CG8414 gro e(y)3 dikar disco-r otp toy CG4020 scny nub PDZ-GEF dac Amun Tao BTBD9
Atg8a sfl Vps8 Hsp70Ba ctrip Hakai nsl1 H15 Cp38 Aps numb RpS28-like wcy mts Rab5 Axud1 Rack1 mys fs(1)h Snoo CG12896 hth csw Prx6b CG11825
Rcd-1 E5 AGO1 Rab35 Asx ast S Mcr Bsg CG15629 eyg SK TAF1C-like MESK2 lbe SNF4Agamma His4:CG33909 His4:CG33905 His4:CG33903 His4:CG33901 His4:CG33889 His4:CG33887 His4:CG33885 His4:CG33883 His4:CG31611
His3:CG33866 His3:CG33863 His3:CG33860 His3:CG33857 His3:CG33854 His3:CG33851 His3:CG33848 His3:CG33845 His3:CG33842 His3:CG33839 His3:CG33836 His3:CG33833 His3:CG33830 His3:CG33827 His3:CG33824 His3:CG33821 His3:CG33818 His3:CG33815 His3:CG33812 His3:CG33809 His3:CG33806 His3:CG33803 His3:CG31613 Prx6c Gdap2
CrebB mRpL2 FoxK tara Uba1 CG6106 CycG CG18766 Abd-B dnc mirr ap sgg Larp4B RanBPM Naa30A CG11409 cad Dlg5 CG4970 eIF4H1 CG34015 FBXO11 SteXh:CG42398 wts
dj-1beta ss akirin Sh3beta Lim1 dve jvl eff Ip6k Atxn7 pk CG12828 x16 Hrb27C wapl Cpsf160 lbl Muc26B wg Src64B HDAC1 CkIalpha atl Wsck Hers
Fbl6 nej pnr Cka croc CG4404 rdx CG3061 sdt CG42741 His2B:CG33904 His2B:CG33898 His2B:CG33896 His2B:CG33894 His2B:CG33892 His2B:CG33890 His2B:CG33868 Pi3K21B TM4SF THADA Smox Tab2 tup meso18E Optix
IntS6 Idh3a CoRest Rtel1 CG11151 par-1 CG10543 nocte inv SLO2 Muc30E Su(z)2 dco beat-IIa Pgant5 CG5828 Psc bun DCP2 Rtnl1 Df31 SoxN CG2162 drm mRpL53
CG33155 pHCl-1 Trl cg CG10232 RasGAP1 Dd CG1486 Acyp2 ASPP babo Pfrx Gug CG6983 CG14200 Ubi-p63E mip40 Prps Afti ATPsynE mbt Hibch Atg4b ben Slu7
Pkc98E His2B:CG33910 His2B:CG33908 His2B:CG33906 His2B:CG33902 His2B:CG33900 His2B:CG33888 His2B:CG33886 His2B:CG33884 His2B:CG33880 His2B:CG33878 His2B:CG33870 His2B:CG17949 mld RhoGAPp190 CG2889 osa Jheh2 Clamp so Rap1 dbr D Socs16D Not1
Nt5c Der-1 CG4949 gish Mat89Ba yps homer Liprin-alpha CG8034 COX7AL2 CG14442 CG10098 Alh msn CG8635 His4:CG33899 His4:CG33897 His4:CG33895 His4:CG33893 His4:CG33891 Ste12DOR Glyp dbo His4:CG33881 His4:CG33879
His4:CG33877 His4:CG33869 CG7326 Dora CG3842 His2A:CG33808 CkIIbeta mab-21 ebd1 Oda GATAd CG9689 Mnr CCT5 trx His4:CG33875 His4:CG33873 His4:CG33871 eIF4A Gp150 fdl Cdc42 Drgx hoip Pka-C1
18w shop htk gce dup Sirt1 SRPK DnaJ-H CG10321 Maf1 CG30389 Oatp74D CG6333 roq for Socs36E mRpL13 lobo RpS17 MTF-1 CG10602 woc 14-3-3zeta tai CG10011
eIF4E1 eIF3b Patronin ERR CG8306 CG31122 CG10864 Bin1 Atg18a pzg fwd CG12974 CG33474 bab2 Tm1 CG45218 vg CG9380 CG15025 scro Unr Adf1 lawc br unc-13
fus bel Reph Pdi MCU Hsp70Bc CheB93b mRpS16 fne Gyc76C CG42637 Vha55 Snx3 sea ksh Flad1 CG42268 CG18063 CG15517 Sox14 rib CG42249 pum ps mod(mdg4)
Trx2 Pp2C1 Oatp30B Acsl His2A:CG33865 His2A:CG33862 His2A:CG33850 His2A:CG33847 His2A:CG33844 His2A:CG33841 His2A:CG33838 His2A:CG33835 His2A:CG33832 Or67a Acsf2 sgl mam fab1 ems bai Ythdf Sec20 RN-tre Osbp Mitf
CG46385 CG33981 sty Hsp70Bbb crol Ntan1 brwl Sik3 His4:CG33907 twin jdp dlg1 cav Moca-cyp Lim3 Gfat2 Drat Act42A klu spi msb1l Hsp70Bb Xrp1 Hsp70Ab Hsp70Aa
eIF3g1 MFS10 CG32638 CG15717 mIF2 dpr2 coro Prosap Mef2 CG14441 NimC3 wun upSET Nprl3 lva fl(2)d CG42514 CG13339 nrv1 mnb l(3)L1231 ftz-f1 abd-A Rsph3 RpS3
Rh5 Nedd4 Ncoa6 Mapmodulin Hmt4-20 CG9988 CG3748 rdgA CG43255 robo1 rno mri Usp5 Hr39 Eip63E CG31626 CG17493 CG1640 CG14657 BtbVII term Cpes CG5569 CG13473 lectin-22C
Su(dx) vvl tsh svp mei-P26 grnd cype Sdc Sara Imp Gnpnat CG10283 Pp1-87B NANS CG12054 AGO2 sktl ssp3 nxf4 egl brk ari-1 Sec61alpha LRR Fsn
Fas1 Dp Daxx Coq9 CG43658 CG42395 CG32017 CG30496 Ccdc114 CG13560 CG11629 CG32486 pros Muc96D pod1 noc mrj mael Dll C3G sqh ro jumu hh dtn
Usp1 Traf4 T48 Rab10 Diedel CG9281 CG43229 CG2310 CG17068 CG15601 CG14495 CG10600 RabGGTb Sbat Prx6a Ubr3 RpS14b PpV Diap1 Sgs1 atos CG44666 CG3164 MFS9 sgll
mask kuz corto TyrR Spase22-23 Rox8 RapGAP1 Parp1 NAT1 Fili CG5986 CG2993 CG15317 CG12679 B4 mib1 lab chb Usp10 Taf7 LIMK1 EMC1 CycT CG9312 SMC1
Hsp68 Agpat4 hrg ckn chif Nnf1a Mkp3 Lime LanB2 HnRNP-K GstS1 Cyp6a14 CG6465 peo Hyls1 jing CtBP lic l(3)73Ah hep conv Ugt316A1 Sps1 Sfxn2 RpS5a
Ptp61F Paip2 Nf1 Chchd2 CG32163 chic cwo CG14692 Dfd CG8539 CG8468 CG46303 CG43271 CG32264 larp jigr1 e(r) dome Ubqn Ubc10 Scamp CheB93a CG5033 Ahcy Pkn
skd InR CG17896 CG17778 chinmo lola CG8031 vri tant psq lig l(1)G0289 eIF4G2 Tpi PRL-1 Jon65Ai EndoGI CG33111 CG2519 CG17977 CG12163 Bicra AspRS-m erm c(3)G
CG7156 14-3-3epsilon dpr8 mrt dop arm Pez Klp10A Cpr spdi B-H1 CG42336 rush 312

Factor: CG8478 (uncharacterized protein)
